Organism: Homo sapiens
Source: Enrichr library lncHUB lncRNA Co-Expression
Set type: genes whose expression correlates most with the named gene across public RNA-seq samples
Resource: https://amp.pharm.mssm.edu/lnchub/

Genes (100):
UBE2L5, GTF2H1, MIP, C9orf85, HARBI1, PPIAL4A, SLC9B1, PRPS1L1, YIPF5, NIP7, SDHB, TSGA13, PIGY, SLC25A13, GPN1, PNO1, HTD2, NRBF2, SLC35D1, CNIH1, CLPX, MROH8, MIEF1, TANGO6, SPTLC1,
CLP1, MISFA, PGAM4, MCEE, ZC3H15, SLC25A15, B3GALT9, ZNF143, MMADHC, ZW10, MAIP1, MCTS2, PPIAL4F, CSNK1A1L, MRPL44, CSNK2A3, WDR12, TBC1D31, PSMD14, RPEL1, GLRX3, MRPL19, TMED7-TICAM2, CTAGE1, TXNDC9,
TFB2M, DDX21, GPN3, PGM2, UMPS, SLC25A32, DNAJA3, GFM1, NT5C1B-RDH14, MTHFD1, MTCH2, NOP14, ERICH6B, TARS1, MYO1B, SETSIP, MMUT, RAMACL, GMCL2, EIF2S3B, UBE3C, ETFA, NMD3, EIF2S1, RTCB,
PPP1R2B, HAT1, NEDD4, FASTKD2, RPUSD4, PANX1, MARS2, NDFIP2, MAPK6, WDR43, ETF1, MIMS1, GALK2, HSPA8, SEPTIN10, SOWAHC, PNPLA3, MRPL30, EEF1E1-BLOC1S5, TSNAX-DISC1, GFM2, C9orf43, SLC16A1, FRRS1, SULT6B1

Gene list: MMADHC-DT
